Organism: Rattus norvegicus
Source: Rat Genome Database, Mammalian Phenotype annotations

Genes whose perturbation gives this phenotype (1):
- Gla (galactosidase, alpha): PMID:34320241; PMID:34541380

Further genes annotated to more specific terms (1):
- Ctns (cystinosin, lysosomal cystine transporter)

Phenotype: abnormal lysosome morphology
any structural anomaly of any of the cytoplasmic, membrane bound vesicles that contain a variety of hydrolases
Identifier: MP:0005058
Synonyms: abnormal lysosome
Parent terms: is a abnormal vacuole morphology
Child terms with annotated genes: accumulation of giant lysosomes in kidney/renal tubule cells (1)
